# GDC-0941

Organism: Homo sapiens
Source: DSigDB
Evidence: kinase inhibitor profiling, MRC panel

Targets (2):
- MAP2K1 (mitogen-activated protein kinase kinase 1): 12.0% of control activity at 0.10uM; 11.0% of control activity at 10.00uM
- MAPK15 (mitogen-activated protein kinase 15): 15.0% of control activity at 10.00uM
